SLIT2:ROBO1 increases RHOA activity
Homo sapiens, miEAA, miRPathDB Reactome mature

microRNAs (3):
- hsa-miR-146a-5p
- hsa-miR-218-5p
- hsa-miR-330-3p
